Set: PMC9538974-JCB 202111137 TableS3.xlsx-AD16 EX527 Up Genes GO BP-Unnamed 136
Species: Homo sapiens
Database: Enrichr library Rummagene signatures
Study: PMC9538974
Set type: gene sets mined from supplementary tables of open-access papers
Resource: https://rummagene.com/

Labelled up (18):
ATP6V0E2, CAMKK2, EXOC4, EXPH5, FARP1, GM2A, LIMD1, NAGLU, NNAT, NR0B1, PAG1, PPL, RERE, RGL1, SLC38A7, SMCR8, TRAK2, UNC119
